Organism: Mus musculus
Source: Enrichr library ENCODE Histone Modifications 2015
Set type: genes marked by a histone modification in a cell type, from ChIP-seq
Resource: http://genome.ucsc.edu/ENCODE/downloads.html

Genes (1999):
Gstm4 Or51r1 P2rx6 Syt2 Olfm3 Acan Mir375 Adcy7 Nfic Ntsr2 Npy5r Dtna Gabrb1 Trpc4 Bfsp1 Dpysl4 Neurog1 6820408C15Rik Tmem238 Ppp1r3e Zfp750 Hmgcll1 Wnt10a 2010106C02Rik 2310002D06Rik
Heyl Rnf43 Npy2r Slc4a3 Or2i1 Kcne4 Tdrd7 Gm20758 Csn3 Cdkn2a P2rx7 Amn Isg20 Triobp Plaat5 Tmem106a Tuba8 H2-T10 Adar B3galt2 Tsen54 Akap19 Iqub Ripply3 Kcnmb1
Casp12 Itga7 Syne1 Adam11 Ap3b2 Slc10a6 Npl Gpha2 Insm2 Slc52a3 Pi15 Gdnf Gm9920 Nwd2 Aldh2 Plbd1 Gask1a 9330111N05Rik Klhl23 Foxo6 Adam8 Slc35f3 Eml2 Mir9-3 Synrg
Rdh12 Tafa1 4930444P10Rik Hus1b Zfp811 3425401B19Rik D030045P18Rik E330017L17Rik Msl3l2 4930539M17Rik Ak7 Gprin3 AI467606 Ddx43 Slc26a5 Nkx3-1 Agbl3 Ppp1r14c D5Ertd605e 2310005A03Rik Il23a 2310069B03Rik Fgf20 B430212C06Rik En2
C2cd2 Tbc1d30 Hes2 Gm11346 Kazn Cbln3 Ripk4 Filip1 Jph3 Cd302 Ankef1 Cd180 Psd3 Cdc16 Cimap1c Nfkbid Rcan2 Syt13 1700042O10Rik Hes5 Spata4 Tmod2 Pom121l2 Otx1 Adipor2
Ggt6 Siah3 Flt3 Fabp4 Gm10791 Pde4b Tmem235 Slc17a6 Ampd3 Sorbs3 Ticam2 Txlnb Snhg11 Anxa13 Slc6a15 Xirp2 Fsd1 Mrpl16 Sparcl1 Chrna1 Inha Cd68 Gdap1 Pax3 Gm11627
Dennd4b Hacd1 Rtn1 Eefsec Ripply2 Kl Cd46 B4galnt4 Kcnn4 Popdc3 Ankrd45 Nkx1-2 Trpa1 Bloc1s2 Ryr1 Smpdl3a Gm5134 AA414768 Fmod Mir1901 Prdm9 Prdm8 Mgp Spef2 Fbxw17
Lmx1a Bcl6b E030003E18Rik Sema3a 5330413P13Rik Mmp25 Grk3 Pkp1 Pcdhac1 4930447K03Rik Mir1983 Spon2 Arhgef2 Avpr1a Snord96a Hcn4 Osbp2 4930488L21Rik Kcnrg Dydc1 9030404E10Rik Sorcs3 Foxd1 Penk Esr1
Cdkn1a Hif3a Ankrd33b Aldh1l1 Slc6a1 Oxtr Npbwr1 Hacd4 Mir1967 Sting1 Lsr Il1rl1 Cidea Nrn1 Cldn9 Mir3109 Lhfpl3 4930525G20Rik Rgs14 Pm20d1 Rfx5 Rbm24 Mir410 Usp44 Dhx40
Osr2 Exph5 Slc16a13 Mfsd2b 1500015L24Rik Olfm2 Gm11201 Glrp1 Tfpi2 Sez6l Acot4 Krtap1-5 Calhm6 2610016A17Rik Hapln1 4930568G15Rik 4933432I03Rik Gm4265 Mx1 Ifit1 Tnfrsf18 Arhgef19 Myo7a Msmp Paqr5
Srpx Mir18 Agtr1a BC021891 Ifi205 Mrps9 Prkar1b Dgcr6 Tm4sf1 Mir301 Dpm3 Gjb6 Dner Tagln3 Shc3 Tekt5 Smim43 Fam246a Ascl4 Mir148a Rom1 Il12rb2 Hcrtr1 Mir1895 Bace2
Clic5 Nipsnap1 D630023F18Rik Cops7b Sod3 Gramd4 Erbb3 Styxl2 Gm20556 Snord89 Myo5c Myo1h Itpripl1 Mir677 Mmp13 Gpr162 Fancl Mgat5b Ect2l Sostdc1 Kcnd3os Plac8 H2-T24 Gfra2 I730028E13Rik
Phyhip Aox3 Pnp2 Milr1 5730435O14Rik Hivep3 L3mbtl4 Slc19a3 Chdh Ccdc192 Lama2 Inka2 Zfp488 A330048O09Rik Adcy6 2310030G06Rik Foxn4 Hoxc10 Gm5833 Foxq1 BC026585 Pip5kl1 Grm3 Prnd Steap4
Gsx2 Glyat Nacad Mfhas1 Slc29a4 Kif21a Runx3 Ppm1n Myct1 Fezf2 Epha8 Gm6524 2310043O21Rik Mir1900 Mst1r 4933407G14Rik Sowahd Spire1 Adam5 Foxi3 Ltbp4 Otogl Gm13003 1700003M07Rik Gm11468
Prss35 Dbn1 Cybrd1 9930014A18Rik Fbxo39 Ndst4 Kcna6 Pak1 Mrln Dcn Scn9a Grm8 Bmp5 Gria1 Slc44a3 Trpm6 Sorbs2 Cnksr1 Gm16894 Gm11240 Pipox Dmbx1 Irag1 Stpg1 Krtap5-4
Gipc2 Msra L3mbtl1 Rab27b Entpd1 BC016579 Coro2b Mast1 Snora43 Oosp1 Doc2a Stra6 Acvrl1 H2bc27 Scn3b C230024C17Rik Itgb8 Chd2 Parp16 Cyb5r2 Dkk3 Bean1 1700007J10Rik Nr1h3 Scn8a
Gm5089 Slc35c1 Prkag3 Srp9 Fn3k Slc9a3 Slc27a2 Eif4e Dusp26 Tmem171 Matk S100a1 Snrnp27 Prrg2 Arhgef15 Gzmb Prok2 Gm5148 Jhy Rpl8 Zfp781a Trim54 Tbx20 Idua Acp3
Neurod1 Olfml2a Aqp8 Trub1 Gpx7 Fgd3 Gal Bcam Ovol1 Slc10a4 Dclre1c Gm12530 Bcl7b Ndufc2 Slc6a3 Fank1 Adora1 Grin1os Ifit1bl2 Cckar Gna14 Plin3 Gpnmb Lrrc75b Lrat
Tmem154 Adamts8 2900092C05Rik Tfcp2l1 Rbpjl Slc35f2 Cd74 Kcnc2 Irf6 Dscam Vill Asah2 Tigd3 Nnmt Gm266 4930449E18Rik Slc25a34 Kcnn1 Zfp709 Tmc3 Gm10532 Lenep Npy Krt18 Cibar1
Cfb Pls1 1700008O03Rik Plk5 Mtus2 Ccdc125 Gm16702 1700003F12Rik Atp13a2 4930512B01Rik Or4d11 Rab11fip4os2 Ecrg4 Grid2 Sh3gl2 Vamp5 Cryba2 Nsmce4a 2810032G03Rik Hs3st6 Tex26 Lama3 Asphd1 Gm16907 Nqo2
1600019K03Rik Gm19619 Boll A930013F10Rik Gfi1b Afap1l1 Ces1a Fkbp11 Pierce1 Sox14 Parl Arid3c Amt Kynu Pnma1 Dpy19l2 Mapk3 Cfap157 Htr6 Ackr3 1700063O14Rik Has3 Dynap Mfap2 Tmem8b
Slain1 Apol9a Mgrn1 Esm1 Nmu Cntnap4 Ptgir Arl14 Elfn1 Lhx1os Rdx Ptprb Ptch2 Icam5 Lrp2 Cass4 Bmpr1b Rln1 Snord1b Gbp3 Apela Mfng 4932435O22Rik Smox Angptl1
Nwd1 P2rx2 Tmem35a Slc44a5 Zfp583 Lepr Pbxip1 Hoxa6 Klhl32 Tssk6 Tnf Gpd2 Ccdc166 Crygs Ch25h Cda Tgfb2 Nipal4 Actg2 Pfn3 Pde4dip Ccl20 Acbd7 Syt4 Ugt1a7c
Zfp536 Plekhd1os Ppbp Pthlh Nif3l1 Mtrf1 Or6e1 Jagn1 Bmp6 Crip1 Dapp1 Tmem54 Frs3os Rlbp1 Kctd17 Cxcl16 Npepl1 D730005E14Rik Mpp2 Gm5820 Wnt7b Gm12830 Gpd1 Shd Tmem74b
Prrg4 Bhlhe23 Muc13 Cdipt Stk35 Mir493 Gm7244 Syt15 D630003M21Rik Lmod3 1700001D01Rik Or2b11 Tm7sf2 Art5 Scnn1b Muc15 Klb C2cd4a Pgam2 Prom1 Zpbp2 Camk2a Nrip2 Cdh12 Notch4
Otof Traf1 Echdc2 Meox2 Nrgn Cxcr3 Sardh Acat1 Mylk2 Gal3st3 Ubd Spag6 Gm3336 Nod2 Knstrn Zfp804b Pak6 Gm5801 Tekt1 Tbkbp1 Ly6h Gm15413 Mctp2 Sgo2b Rab27a
Lrrc3b Vstm2a Actrt3 Fam107a Podxl2 Timp4 Arhgap24 Bhlha15 Ccdc9b A330032B11Rik Ifitm7 Lrrn2 Fgf23 Lyz2 Gm5095 Crispld1 Efcab12 Kptn Ppp1r1b Mir763 C3ar1 Fgfr4 Myadml2 Sema3g Hoxd11
9530026P05Rik Myoz2 Havcr2 Wdr41 Mmp3 Pard6g Spint2 Il27ra Enpp7 Nmb F11r Trpm2 Slc18a2 Phkg1 Dnai1 Mmp10 Gm16853 Rnf123 Clgn Ntrk2 Rnf216 Mapk15 Acp5 Mir1934 Cep290
Cd63 Fgl2 3100003L05Rik Spaca1 Lpxn Fabp7 Col7a1 Cnfn Mir26b Nfe2 Ncmap E030013I19Rik Sema4b Paqr6 Pdlim2 C1ra Atp7b Casp14 Dhcr7 Il4i1 Slc25a48 Agap2 Ppp1r42 Foxl1 Kremen2
Shisa3 Aspg Npy4r Adgrf1 Cplx2 Slc18b1 4933417D19Rik Mylk Tnni2 Tmem176b Ccl9 Alpl Mgst2 Ptpn22 Insc Gpr143 Bmp8b 4930543E12Rik Elovl4 F930015N05Rik Neil1 Atat1 Kcnj5 Trim46 Tnfaip8l3
Noto Il17rb Sez6 Il10ra Coch Msx3 Tmem216 Fbxo6 Tymp Irak1 Prrt4 Sncaip Tmem74 Itgb6 Fcna Tshr Trpv4 D930020B18Rik Nek5 Cldn11 Itgbl1 Col8a2 Slc35b3 Mir214 Rian
Cend1 Snord73b Catsperz Mgarp Cdh10 Hspa12a Exosc3 Kcnj3 BC089491 Nrn1l Klhl33 Rasl10a Dhdh Cdh3 1700017G19Rik Tmem71 Neurl3 1700012D01Rik Cnih3 Vdr 2700046A07Rik Dnajc4 Mical3 Unc13a Sall1
Mir196a-1 Mir24-1 Tacr3 Ndp L1td1 Casp6 Gpr68 Sh2d1b1 S100a7a Krtap4-25 Acvr1c Aox1 Bhlha9 4933430H16Rik 4930455H04Rik A430088P11Rik Gabrb3 Gm20063 Insrr Rab23 3300002I08Rik 4931406H21Rik Tmem59l Cyp24a1 Ankmy1
Lrrc2 Xpnpep2 Ccl17 Zmat4 Hsd3b7 Amn1 Gm10804 Cd274 Rxfp1 Pcbd1 Gm15408 Cacnb4 Tbx18 Prokr2 Vnn1 Ifi44l Cxcl3 Pgbd1 Clec18a 8430423G03Rik Slc25a21 Slc17a7 E130008D07Rik Slc9a2 Atp2a3
Nt5c1a Nr1h4 Gpr119 Dmpk Dhx32 Fyb2 Mapk8ip1 Lyzl4 Gzme Pak5 Lrrtm3 Sema3d Snord22 Klhdc9 Gm14207 B3gnt2 Zfp422 Uckl1os D130043K22Rik Atl3 Dubr Naprt Vtcn1 Sele Mill2
Papln Gpa33 Mir718 Gpr18 Atp12a 1700066O22Rik Adamts4 Trpc3 Prickle3 Cpb1 Runx1 Gm15612 Hoxb5 Mctp1 Zfp930 Pnck Ankrd34b Snord16a Gdf5 Rassf9 Gm14812 Mir150 P2ry6 Greb1l E130006D01Rik
Spink2 Carns1 Dcdc2a Trank1 Fmnl3 Apol9b Fry Serpinb1a Me1 Ptpn5 S100a4 Capg Rtn4rl2 Foxb2 Nxph1 Vwde Slc60a1 Fam89a Nkx2-2os Hspb1 Ankk1 Slc28a1 Slc49a3 Prss36 Fibcd1
Pm20d2 Slc2a3 Abcg4 4933428C19Rik Bcat2 Sgcb Mpzl2 Slc5a4a Pkib 4930558K02Rik Ctxnd1 Mir1931 Plppr4 S100a13 Ripor3 Pla2g4e Sncb Aicda Slc36a1os Kif19a St6galnac3 Cfap97d2 Nalcn Dsc3 Scel
Dennd2b Rnasel Akr1c20 Rfc5 Nrtn Odf1 Calca Ccl12 Mcpt8 Rgl3 Lrtm1 Atg9b Ubl5 Tmem139 Hspa1l Esr2 Rnf152 Ppm1e Upk1b Ddit4l Tph1 Mnmip1 Sh2d4a Mir344 Nrg1
Islr Prss50 Rapsn Nr2e1 Syn3 Tekt2 Arhgef10l Fam221b Tmem179 Ube2u Rhbdl2 Mir344c Kif1a Nkx2-6 Slco4c1 Dapk2 Drc11 Utrn Hrh1 L1cam Zdhhc15 Hcn2 Fgfr2 4930550C14Rik Stk32b
Degs2 Snx10 Syt1 Mir19a Tmc7 Opcml Dpt Strn4 2310043L19Rik Mslnl B230216N24Rik H2-Q10 Gabrd Fgf3 Myh1 Tafa3 Ppil2 Akt3 Dlk2 Mfap5 Asic2 Ldb3 Rbms2 Tspan18 Lrrc14b
Nell1 Gypa Cmklr2 Irs3 BC028528 Zfp882 Ociad2 Bcan Rhbdd1 Rragd Adcy3 Cplx4 Dio3os Emx1 Acot1 Mir25 Chrm1 Fahd2a Naif1 Hopx 4930449E01Rik Dio3 Kbtbd12 Rassf6 Ly6e
Creb3l4 6530411M01Rik S100a14 Arsa Sh3tc2 Fyb1 Csdc2 Fras1 Mylk3 Ccn3 Mtcl3 Ffar4 4930554C24Rik B3galt4 Mmp23 Cyp7b1 4933424G05Rik Sgpp2 Ezh1 Nipal2 Lum Epb41l4a Gm2762 Fstl4 4933436E23Rik
Mir1982 Mtfr1 Smim22 Slfn8 Ccdc142 Serpinf1 Sacs Ocln Inhba 1700120K04Rik Htr1f Scg5 Dera Mir487b Olig2 4933411K16Rik Flrt2 1500012K07Rik AW551984 Krt13 Rsph14 Oprd1 Gipr Myh7 Mir433
Slc8a2 Hydin Ccdc17 Gm8883 Hoxc12 Masp1 Gng13 Nsg2 Tigar Zcwpw1 Dynlrb2 Lig1 Cpm Tlcd5 Hoxd3os1 Gchfr Ucp2 Nmbr Tubg2 1600014C10Rik Wbscr25 Tigit Ccdc83 Tmem121 Trim9
Ribc2 Or10d3 Gngt2 Btc Wdr86 9530026F06Rik Rab19 Mmp28 4930520O04Rik Ghdc Pcdh20 Klhl42 Crct1 Lrp1b Ppfia4 Dbx2 Efcc1 Dync2h1 Tmem130 Adcy8 Mal Gjc2 Lama4 Glipr1 Lrrc7
Plekha6 Gldnos Hspb7 Slc37a4 Sema3f Rpl6 Esx1 Rem1 Col10a1 Sun3 E130215H24Rik Pde1a Edn2 Zfp92 Mir1956 Alkbh3os1 Galnt15 Plekhd1 Sertm1 Mapk8ip2 Mansc1 Ccr7 2410004I01Rik Tmem125 Sncg
Camk2b Pcnx2 Fam187b Bdh2 Gm5082 5031425F14Rik Duox2 Wdr47 Adra2b S100a16 Daw1 Pdgfd Mir486 Clmp Cables1 Klhl5 Dok6 Piezo2 Rasgrf1 Slc66a2 Adamts15 Ret Srd5a2 Osbpl10 Tmem9
4921504E06Rik Lrrtm2 Krtap2-4 Pth2r Dgkg Clvs2 Aldoa Klrg2 Plekhb2 Igfbp6 Fam43b Rsad2 Syne4 Trim15 Prl3c1 1700019G24Rik Prdm12 Cgref1 Mir19b-1 2810433D01Rik Col6a1 Pou2f2 Mir29a Epb41l5 Tmem35b
Rab33a Dll3 Uba7 Gng7 Col19a1 Gm14858 Chrnb4 Slc27a6 Cilp2 Klhdc7a Tnfrsf13c Ctxn2 Enthd1 Tceal6 Rflna Cdh1 Gpr151 Sp5 Cntf Edaradd Popdc2 Ccdc149 5730420D15Rik Igsf21 Atp6v1c2
B4galt1 Dgkb Ifitm6 A230108P19Rik Fa2h Faah Tha1 Slc9b2 Sfrp4 Nav2 Cyp27a1 Tnfsf13b Gpr39 C130083M11Rik Irf8 Ankrd37 Gata3un Cd300lb Btbd8 Acy3 Rps23rg1 Col4a4 5430440P10Rik Sspn Gm19466 Slc27a3
Psmb4 N4bp2l1 Nr3c2 Mir1247 Map4k1 Rab7b Mir3093 Selenbp2 4930590J08Rik Alox8 Stk32a Pkdrej Alkal1 Aloxe3 Hrh3 Cenpv Zfp52 Lrrc4 Mir3107 AI115009 Arhgap15os Gm3716 Cfap58 C1qtnf2 Asb17os
Ston2 Gdpd2 Syt5 Cpa4 Insl6 B230217C12Rik Slc4a5 Calcrl H2-T13 Mmp9 Colec10 Cma1 Matcap2 Hbq1a Acsl5 Osbpl7 Slco5a1 Mir467f Sphkap Scn5a Zfp819 Arc 1700051A21Rik Calml4 Efna1
Rarres1 Cyp2j9 Tmc5 Cenpi Svop Loxl4 Wnt3 Ggt5 Clstn3 Shisa7 Ano2 Rorc D630010B17Rik S1pr5 Npr1 Col6a5 Spz1 Sec24a Slc10a4-ps Bbs2 4931408D14Rik Thbd Ifi30 Heatr6 Drc10
Ccn5 Sall4 Calb1 Mir5123 Gm14169 Prima1 Etfbkmt 1700067K01Rik Gcgr Ankrd53 Cox7a1 Grin1 Tmem63c Lhx1 Snora74a Adgrv1 Lmtk3 H2-K2 Tbx3os2 Cd93 Gata4 Pou2f3 Kcnh5 Zfp641 Slfn9
Prr18 Gda Mlh3 Acoxl Tmem141 Hoxb7 Grik1 Draxin Tmem95 Ppifos Vhl Hoxd1 Snord123 Kcnh4 Otos Gpr35 Ccnd3 Rfx6 Gata5 Htr3a Art4 Derl3 Vstm5 Pla2g7 Nppc
Spns1 Ca3 Ldb2 Adh7 Mir9-2 AI427809 Tnfsf10 Tmod1 Rpp25 Kcnj8 Gne Daglb Cntd1 Pkhd1l1 Vax1 Zfp572 Kif3c Adgrl4 Fxyd6 Enpp3 Kcnk12 Syngr2 Rasef Mir3074-1 Il15
Sertad4b Exoc3l4 Abcc9 Gm7457 Ferd3l BC051628 4930593A02Rik Gm16677 Mall Lrrc38 Pnma2 Ccdc85a Ccdc180 1700054A03Rik Tal2 Pon3 Galt Frem1 Nrg4 Txndc15 Lgi1 Shisal2b Shisal2a Smim5 Aatk
Tbx21 Plekhn1 Atcay Tnfsf15 6430584L05Rik Ccdc106 Zc3h12d Hspb2 Rnf207 Slc16a11 Dlk1 Gab3 Gpx3 Mmp1b Leap2 Neil2 2310020H05Rik Tek Grik2 Ankrd68 Selp Psmb10 Mir192 Fut4 Zbp1
Kprp 9130019P16Rik Ecm1 Zbtb8b Atp8b4 Osgin1 Fgf15 Bcor Gm15328 Lrrc39 1700125G02Rik Adam33 4930579G18Rik Ctsw Wscd1 Tmem140 Orai3 Gsap Rnf112 Ptpn7 1700016H13Rik Fgd4 Syt6 Doc2b Oasl1
Tex54 Hoxb13 E030011O05Rik Ccdc38 Ppp1r13l Pstpip2 Epdr1 Cubn Tnnt3 Pstk Hfm1 Alkal2 Topors Uchl4 Cpq Gstm7 Asb4 Stkld1 Elobl Dll1 Tmem25 Fam234b Ptx3 Saxo4 Mir721
Cldn4 Tsc22d3 Gm11545 Fstl3 Ifi44 Grin3a Tmem163 Slc17a1 Dmrta1 Hapln3 Lix1 Gsta4 Il25 A930016O22Rik Qrfpr Map3k6 1700113H08Rik Mir194-2 Qng1 Mdga2 1700061I17Rik Cxcl14 Abca8a Lefty1 Cib2
Ptprn Rcor2 Krt75 Aass Gcnt2 Snora2b Dnah7a Trim2 Cep170 Gpr155 2200002D01Rik Rab39a Ccer2 Ifit2 1700029H14Rik Tnip1 Arl9 Sidt1 Ascl5 Agrp 4933402D24Rik Rhot2 Galr1 Ankrd60 Tmem232
Rnf183 Cfap91 Slitrk1 Myo3b Gdf10 Nostrin Ajm1 Susd1 Aldh1b1 Zfp783 Ephx3 2200002J24Rik Itga2 Dkk1 Lamtor5 Dyrk4 Nppb Orm1 Kcns1 Il1r1 Ank2 Slc30a10 Nrip3 Ctla2b Unc13c
Slc1a5 Ubiad1 Adm2 D630033O11Rik Igfbp5 Lmo1 Ppm1j Cd5 Gimap9 Tmem196 Col11a2 Adam3 Rnf39 Kcnk15 Oacyl Tex14 Onecut3 Rspo4 Adamts12 Faim2 Mcidas Zfp575 Lbhd2 Npas3 AA387883
Zfp874b Slc37a2 Sipa1l3 Cped1 Alx4 Pnma8b Cyp1b1 Mc1r Irf5 G630093K05Rik Tmprss11f Cp Rasgef1a Map2k6 Tead2 Cmya5 Grp Nr2f2 Pdgfb Mlph Apod Fgf17 Grem2 Themis2 Proc
Acsl6 Bst1 Gdi1 A630075F10Rik Lrrc15 Numa1 Gale Slc25a22 Cdhr1 Gm4814 Rhbg Bdnf Ppp1r3c Ddn Mir137 Snora61 Nmnat2 Cbln2 Zmynd15 AA986860 Rgs4 Sprr1a Htr5b Ctxn3 Cfap53
Pyroxd2 Entpd4 Ndnf Rassf8 Cckbr Hpse Atp1a2 Sema3b Atp6v1g2 Vps35l Lemd1 Asxl3 Neu1 Cntn1 Cer1 Tll2 Ntrk3 S100b Mnx1 Zfp474 Ascl2 Tbc1d9 Nefm Gbx2 Bco2
Slitrk3 Cox4i2 Nr2c2ap Rsph1 Gatm Mir425 Lrmda 4933413J09Rik Nkx3-2 Klhl14 Rasgrp1 Hoxa7 Ttpa AF529169 Galnt5 Ndufa13 Slc1a3 E130112N10Rik St8sia5 Hspb9 Erich2 Pcdh15 Chchd10 Mir93 Stum
Map6 Dlg3 Mir761 Sv2c Cd40 Adh1 Hoxb4 Akr1c18 Prss2 Fgf1 Cygb Morrbid Rin2 Rassf4 Hoxc9 Nedd9 Dnaaf11 Ramp1 Glt8d2 Khdrbs2 Kcnt2 Nexn Chst4 Tmem221 Clec1a Six3os1
Abcb6 Matn3 AU040972 Tnfrsf1b Cfap52 Rfx8 Lrrd1 Atp8b5 Upk2 Mycbpap Etnppl Selenbp1 Kit Ube2i C2cd4b Adgrd1 Sox21 Slc43a1 Rab17 Smim1 Mrgbp Slc2a4 Trim14 Lmntd1 Nat8l
Cpn1 Ethe1 Ano3 Frg1 Mvb12b Agtr1b Me3 Syt10 C1ql2 Cdkl1 Fgf5 Tcf15 Dlx4 Tacc2 Ankrd24 Tcam1 Fbp1 Ttll6 S100a5 Fndc1 2610318N02Rik Tm6sf1 Septin3 Ppargc1a Ptgs1
Tm4sf19 Msln 4933431E20Rik Mir145a Hspb3 Gm17746 Cd80 Dxz4 Hpcal4 Slc5a7 Gal3st1 D630041G03Rik Tmem40 Drd5 Myom1 Grhpr Cfap43 Sct Snord7 Dsc2 Gm10635 Hcar1 4930523C07Rik Map3k7cl Catsperd
Scp2 Large2 Tor4a Lrrn4cl Gm20597 Ppm1b Tbc1d10c Tspan7 Il7r Tceal5 BC061194 Klhl31 Alox15 Adamts16 Zfp938 Ktn1 Pfdn1 Slamf8 Gipc3 Ripk3 Plekhg6 Rmdn2 Ggt7 4933401D09Rik Mef2b
Kdm6b Entrep1 D330050G23Rik Cldn3 Sptb Tacr2 Abi3 Gabra1 Itga9 Ano5 Rasal1 Gm19689 Nxnl2 Upp1 Tmem91 Fsbp 4930546K05Rik Gnpda1 G6pc3 Mir128-2 Gpr75 Grm6 Gpr83 Trabd2b 4930522O17Rik
B3gnt9 Syn2 Trpc5 Morn5 Tmem70 Bak1 Drc1 Eid3 Cxcr6 Soat2 Pde1c Sntg2 B3gnt8 Camk4 St7 1700031P21Rik Tlcd4 Fam180a Cfap69 Aqp3 Col4a3 Snord99 1700054K19Rik Gjd3 Ccdc81
Ccdc71 Wdr31 Svil Slco2a1 Pik3ap1 Tdrd5 Kcnc4 F5 Zfp646 Hoxa3 Il18 Mmp19 Kcna5 Cmbl Angptl7 Add3 Ldhd Ildr1 Gm3646 Cd6 Dpp8 Pitx2 Tnfsf18 Specc1l Tirap
Asprv1 Dmrta2 Trim72 Abcg1 Clu Itm2a 4632428C04Rik Serpina3i Plscr4 1700034J05Rik Dnah1 Slc25a46 Hes7 Klhl1 Spon1 Mir9-1 Nlgn1 Mir20a Cdk15 Gpr20 Arhgef6 Dmtn Ly9 Rasgrf2 Edar
Gm16325 Gm13293 Spag17 Cideb Tex22 Rem2 Zdhhc23 Tmem37 Siae Cd34 Tjp3 Syce2 Mgmt Prokr1 Mir5126 Krt20 Hoga1 Or9s13 Gm10494 Add2 Gbp2 Rnf144b 4930444M15Rik Kif26a Ina
Mir99ahg Cryba4 Gpr141 Htr2b Scn7a Chst13 Myzap Gm973 Riiad1 Ttc38 Rnpep Slc47a2 Sh3tc1 Oplah Lrrc46 Mansc4 C1rl 1700065J11Rik Niban1 Hoatz Krt83 1700092C10Rik

Gene set: H3K4me1 embryonic fibroblast mm9
